Organism: Homo sapiens
Source: ChEA3 tissue library, lymphatic
Content: genes co-expressed with the factor in samples of this tissue

Co-expressed genes (300):
C2orf92, RP11-58E21.1, ZNF345, ZC3H6, ZC3H10, DET1, R3HDM2, CCDC200, LASP1NB, ZC3H12B, HLA-L, TMEM191C, ZNF154, WHAMMP3, PIGBOS1, ZNF785, ZNF605, GANC, GTF2IP12, PARGP1, SLC71A3P, ACYP2, RP11-252A24.2, MRPS31P5, POLR1HASP,
LINC01347, NKAPP1, EMG1, RP11-43F13.1, ALG14, RP1-283E3.4, EIF4ENIF1, ZNF718, ZNF550, TPTE2P2, DCP1A, CSNK1G1, CCDC180, SUZ12P1, FER1L5, FDPSP7, KIF27, ZNF969P, ZNF286B, AC005154.7, CROCCP3, SUGT1P2, ZNF765, FBXO24, TRIM17,
PKD2L2, HCG22, RP11-128B16.5, ERCC4, TIMM23B, CASP8AP2, LINC00680, CH17-472G23.2, SUGT1P3, ANKRD20A5P, CD99P1, PDXDC2P, ZNF518A, ZNF891, AC093642.5, WASHC2EP, SMIM8, UBE2Q2P2, ARMH4, RFX4, DEFB109B, PARG, BMS1P4, ERVK3-1, ZFP90,
TRGV1, LRRC37BP1, RP11-574K11.31, FUT4, BRD3OS, RP11-402G3.5, DCAF8L2, HSFY2, TEX21P, KCNJ13, THTPA, RP11-6B6.3, AC009120.3, RPL23AP87, C10orf143, ANKRD18CP, GNRHR, AC005779.2, PFN1P4, CTD-2547E10.6, BMS1P2, RNASE11, RP11-505K9.4, AC007875.2, RP11-303G3.6,
RP1-172N19.1, ALG1L2, GFOD3P, RP11-274B21.13, CTD-2313N18.7, FAM238A, FAM161B, VPS11, RP3-465N24.5, TRGV2, ENPP7P1, CHFR, TSSK1B, ZNF596, TRPC5OS, RP11-885B4.2, RP5-937E21.8, RP11-106M3.2, MRPL35P3, GS1-259H13.13, RP11-15H20.8, PGBD4P3, RP11-206L10.8, RP11-84A14.6, RP11-123K3.4,
CCDC150P1, UBE2Q2P1, MRPS31P4, H2BC1, PFN1P8, OR7E126P, CREB1, NBPF5P, RP11-382B18.5, RP11-574E24.3, RP11-402G3.3, BMS1P7, CTD-2666L21.1, SLC25A51, TPTE, CCDC179, RP1-302G2.5, MIPEPP3, RPL23AP53, RP11-73B2.6, BRI3BP, RP11-343C2.7, RP1-37E16.12, AC130709.1, RP11-141C7.2,
PDZK1P1, ERICH6, RP11-295P9.13, CXorf51B, C16orf82, CST13P, GPR79P, DEFB109D, PDPK1, LINC00674, NBPF1, RP4-614O4.11, TUBA3C, RP11-643G16.4, STRIP1, KIZ, WASHC2FP, ANOS2P, ZNF705A, AC092835.2, FAM236A, TRIM26BP, RP11-100G15.12, HEATR4, VMA12,
RIOX1, CATSPERZ, FIGNL2, PPP1R2B, CTB-161M19.2, GUSBP2, STPG4, NBDY, CFAP99, AC008132.13, AC096579.13, AF011889.5, CDIPTOSP, RP11-343C2.9, SUGT1P1, HCG27, AC004381.8, XX-FW81066F1.2, RP11-111F5.5, SMURF2P1, CEP164P1, TDH, CCDC197, SUGT1, RP11-495P10.10,
SPDYE18, LA16C-306E5.2, SDHAP1, SMIM2, HMGB3P20, ARHGEF38, PPP1R2, NOL12, RP3-511B24.5, UCHL3, RP11-504P24.3, RP11-795F19.5, RP11-458D21.5, SRP54-AS1, WEE2, RP13-33H18.1, RNY4P13, TPTEP1, PAIP2, RBBP4P2, RP11-401E9.3, PRIM2, RP11-690I21.3, LRRC7, RP11-27I1.4,
TAF1, RP11-392E22.5, PFN1P3, RPS21P4, SPNS1, CWC15, AC016582.2, RP11-262H14.11, CHMP4A, ZNF512, CAPN3, RP11-322N21.2, OR7E47P, SPDYE15, AC010547.9, RPL23AP1, TUBA3E, PCBP2, GTF2IP7, BMS1P3, SERGEF, PLA2G15, ATE1OSP, CCDC192, GAPDHS,
RP11-407P15.1, PDPK2P, DNAJB13, AC007228.8, CSPG4P11, RP11-508N22.9, RPL7P42, MRPL46, CROCCP2, RP11-6L6.2, RP11-69A21.2, PPP1R2P1, RP11-763B22.3, OBI1, RPL23AP34, HAUS5, LRRC77P, PSPC1P1, DNAAF4, OR5BK1P, SSUH2, PGAM2, ZBTB45P1, ADAM7, RP11-192I24.1,
CTD-2311M21.2, RP11-1023L17.1, RP11-453E17.3, STXBP4, FOXN3, AC010980.2, GLUD1P2, CCDC196, CTD-3105H18.18, AC213203.1, AC023908.1, RP11-249L12.1, ROCK1, RP11-50E11.2, NKX6-2, LIAT1, Z97634.3, RP11-23J9.6, ALX3, NUPR2, IFT38, INHCAP, INCA1, SHQ1, TTC36

Transcription factor: ZNF383 (zinc finger protein 383)
